Gene set: Golgi organization (GO:0007030)
Species: Saccharomyces cerevisiae
Database: YeastEnrichr library GO Biological Process 2018
Set type: genes annotated to a Gene Ontology biological process

Genes (27):
COG1, COG3, EMP24, EMP46, EMP47, ERP1, ERP2, ERP3, ERP4, ERP5, ERP6, ERV25, GRH1, LSB6, MYO2, NEL1, RET2, SEC16, SEC23, SEC8, SHP1, TIP20, UIP5, VPS74, YGR127W,
YPT10, YPT11
